Transcription factor: Sox7 (SRY (sex determining region Y)-box 7)
Species: Mus musculus
Database: DoRothEA, low-confidence levels D and E
Confidence scale: A (highest, curated) to E (lowest, predicted from motifs or co-expression)

Confidence E, positive mode of regulation (280):
A4galt, Ackr1, Acvrl1, Adamts9, Adcy4, Adgrf5, Adgrg1, Adgrl4, Afap1l1, Apol10a, Apol10b, Apol11a, Apol11b, Apol9a, Apol9b, Aqp1, Arhgap31, Arhgef15, Arhgef3, Arid5a, Arl5b, Arln, Atg9b, Atp1b3, Avpr1a,
Avpr2, B3gnt5, Baalc, Bcar1, Bcl3, Bcl6b, Bdkrb1, Bdkrb2, Bhlhe40, Bicd2, Card10, Caskin2, Casp1, Ccl12, Ccl2, Ccl8, Ccm2l, Cd200, Cd44, Cd93, Cdc42se1, Cdh13, Cdh5, Ch25h, Chsy1,
Cidea, Cldn5, Clec14a, Clec1a, Clec3b, Cmip, Cnn3, Col4a2, Coxfa4l2, Creb5, Csf3, Csrp2, Cyyr1, Dipk2b, Dlc1, Dll4, Doc2b, Drd1, Dusp6, Dusp7, Dynlt5, Ecscr, Edn1, Efnb2, Egfl7,
Ehd4, Elfn1, Elk3, Emcn, Emp1, Emp2, Epas1, Epha2, Erg, Esam, Ets1, Ets2, Exoc3l2, F11r, F2rl3, Fam110d, Fam241a, Fam43a, Fam89a, Fes, Fgf18, Fli1, Flt1, Flt4, Fosl1,
Foxc1, Foxf1, Fzd10, Gch1, Gimap1, Gimap4, Gimap7, Gja6, Gna14, Gna15, Gnl3, Gpr146, Gpr176, Gpr4, Grhl1, Gzmb, Gzmc, H2-Q5, H2-T13, H3f3b, Hif1a, Hilpda, Hrh1, Hycc1, Icam1,
Icam2, Ier3, Ier5, Ifi208, Ifi213, Ifi214, Il1rap, Il33, Il6, Irf1, Itprip, Junb, Kank3, Kcnj15, Kif26a, Kl, Klf10, Lama5, Limk2, Lmcd1, Lrg1, Lrrc10b, Lrrc32, Lypd5, Lzts1,
Mall, Mb21d2, Mcf2l, Mctp1, Meox1, Mfng, Mid1, Mmrn2, Mpzl2, Msx1, Myc, Myct1, Myo1b, Nos3, Notch3, Nova2, Npr1, Nrarp, Nrp1, Nxn, Ostf1, P2ry2, Pax9, Pcdh12, Pcdh17,
Pcp4l1, Pdgfb, Pdlim1, Pecam1, Pik3c2b, Pim1, Plat, Plau, Plekhg1, Plekhg2, Plk2, Plscr1, Plscr1l1, Plscr2, Pmaip1, Pnp, Pnp2, Postn, Prkch, Prr29, Ptbp3, Ptger4, Ptgir, Ptma, Pttg1,
R3hdm4, Rab6a, Ralgds, Ramp3, Rapgef5, Rasip1, Rgs16, Rhoj, Ripk3, Rnd1, Rnf122, Robo4, S100a16, S100a3, S1pr1, Scarf1, Sdcbp2, Sele, Sema3f, Sema3g, Sema6b, Serpinb9, Serpinb9b, Serpinb9c, Serpinb9d,
Serpinb9e, Serpinb9f, Serpinb9g, Serpinb9h, Sh2d3c, Shank3, She, Shroom4, Sipa1l2, Slc10a6, Slc16a6, Slc60a1, Slco3a1, Smagp, Snai1, Snrk, Sntg2, Socs3, Sox15, Sox17, Sox18, Spns2, Spry1, Steap1, Stom,
Stx11, Tacr1, Taf9b, Tagln2, Tamalin, Tap1, Tap2, Tcim, Tfpi2, Tgfa, Thbd, Thsd1, Tiam1, Tie1, Tm4sf1, Tmod3, Tnfaip1, Tnfrsf4, Tnfsf10, Tpm4, Trp63, Tspan12, Upb1, Upp1, Vegfc,
Wars1, Ybx3, Yes1, Ywhaz, Zfp385a
